Organism: Homo sapiens
Source: miEAA, GO Annotations indirect mature

microRNAs (98):
hsa-miR-301a-3p, hsa-miR-20b-5p, hsa-miR-3668, hsa-miR-6747-3p, hsa-miR-222-3p, hsa-miR-4638-5p, hsa-miR-2276-3p, hsa-miR-6829-3p, hsa-miR-7974, hsa-miR-660-3p, hsa-miR-4722-3p, hsa-miR-661, hsa-miR-4295, hsa-miR-2278, hsa-miR-767-5p, hsa-miR-873-5p, hsa-miR-5590-3p, hsa-miR-6742-3p, hsa-miR-519c-3p, hsa-miR-5196-3p, hsa-miR-4284, hsa-miR-519d-3p, hsa-miR-375-3p, hsa-miR-4485-5p, hsa-miR-548ah-5p,
hsa-miR-5571-5p, hsa-miR-1972, hsa-miR-17-5p, hsa-miR-432-5p, hsa-miR-23a-5p, hsa-miR-3938, hsa-miR-6727-3p, hsa-miR-3609, hsa-miR-20a-5p, hsa-miR-335-5p, hsa-miR-19b-3p, hsa-miR-519a-3p, hsa-miR-486-3p, hsa-miR-4468, hsa-miR-30a-5p, hsa-miR-29a-3p, hsa-miR-3666, hsa-miR-18a-3p, hsa-miR-23b-5p, hsa-miR-3154, hsa-miR-6803-3p, hsa-miR-125a-3p, hsa-miR-454-3p, hsa-miR-6780a-3p, hsa-miR-106a-5p,
hsa-miR-6852-5p, hsa-miR-4696, hsa-miR-5682, hsa-miR-130b-3p, hsa-miR-29b-3p, hsa-miR-6887-3p, hsa-miR-4677-3p, hsa-miR-1304-3p, hsa-miR-1976, hsa-miR-301b-3p, hsa-miR-1298-5p, hsa-miR-6510-5p, hsa-miR-4668-5p, hsa-miR-4762-5p, hsa-miR-519b-3p, hsa-miR-6871-3p, hsa-miR-155-5p, hsa-miR-142-5p, hsa-miR-23a-3p, hsa-miR-4796-3p, hsa-miR-93-5p, hsa-miR-3613-3p, hsa-miR-1307-3p, hsa-miR-4655-3p, hsa-miR-130a-3p,
hsa-miR-106b-5p, hsa-let-7i-5p, hsa-miR-615-3p, hsa-miR-98-5p, hsa-miR-6791-3p, hsa-miR-1281, hsa-miR-6853-3p, hsa-miR-122-5p, hsa-miR-939-3p, hsa-miR-34a-5p, hsa-miR-642a-5p, hsa-miR-6795-3p, hsa-miR-4279, hsa-miR-6826-3p, hsa-miR-29c-3p, hsa-miR-4650-5p, hsa-miR-1343-3p, hsa-miR-6783-3p, hsa-miR-526b-3p, hsa-miR-4772-3p, hsa-miR-148b-3p, hsa-miR-6741-3p, hsa-miR-6890-3p

microRNA set: protein hydroxylation (GO:0018126)
